Organism: Mus musculus
Source: CellMarker 2.0
Tissue: Dermal papilla
Condition: normal

Marker genes (1):
- Atxn1 (ataxin 1): reported as Sca1; experiment (PMID 32755548)

Cell type: Reticular fibroblast, Dermal papilla
Papers: Distinct Regulatory Programs Control the Latent Regenerative Potential of Dermal Fibroblasts during Wound Healing. Cell stem cell 2020 (PMID 32755548)
